Crizotinib
Homo sapiens, DSigDB

Evidence: ChEMBL activity

Targets (1):
- ALK (ALK receptor tyrosine kinase)
